Organism: Mus musculus
Source: miEAA, GO Annotations indirect mature

microRNAs (44):
- mmu-miR-98-5p
- mmu-miR-3082-5p
- mmu-miR-291b-3p
- mmu-let-7a-5p
- mmu-miR-203-5p
- mmu-miR-804
- mmu-let-7e-5p
- mmu-miR-21a-5p
- mmu-miR-339-5p
- mmu-miR-3065-5p
- mmu-miR-155-5p
- mmu-miR-758-3p
- mmu-let-7b-5p
- mmu-let-7i-5p
- mmu-let-7g-5p
- mmu-miR-136-5p
- mmu-miR-301a-3p
- mmu-miR-466i-3p
- mmu-miR-665-3p
- mmu-miR-185-5p
- mmu-miR-124-3p
- mmu-miR-1946a
- mmu-miR-434-3p
- mmu-miR-680
- mmu-miR-10a-5p
- mmu-miR-200a-3p
- mmu-let-7f-5p
- mmu-miR-3089-5p
- mmu-miR-706
- mmu-let-7d-5p
- mmu-miR-1195
- mmu-miR-709
- mmu-miR-9-5p
- mmu-miR-1199-5p
- mmu-miR-298-5p
- mmu-miR-546
- mmu-miR-149-5p
- mmu-miR-10b-5p
- mmu-miR-324-3p
- mmu-miR-5126
- mmu-miR-1961
- mmu-miR-690
- mmu-miR-876-5p
- mmu-let-7c-5p

microRNA set: negative regulation of protein sumoylation (GO:0033234)
